pachyonychia congenita
Danio rerio, Alliance of Genome Resources disease annotations

A syndrome that is characterized by hypertrophic nails and hyperkeratosis of the hands and feet and has material basis in gene mutations that result in changes in keratin.

Identifier: DOID:0050449
Synonyms: congenital pachyonychia; congenital pachyonychias; pachyonychia congenita syndrome; PC-K6A
Parent terms: is a autosomal dominant disease; is a ectodermal dysplasia; is a nail disease
Child terms with annotated genes: steatocystoma multiplex (7)
Evidence codes: IEA electronic annotation

Associated genes (10):
- krt91 (keratin 91): implicated via orthology, IEA based on KRT16 (Hsa), KRT17 (Hsa), Krt16 (Mmu)
- krt5 (keratin 5): implicated via orthology, IEA based on KRT6A (Hsa), KRT6B (Hsa)
- cyt1l (type I cytokeratin, enveloping layer, like): implicated via orthology, IEA based on KRT16 (Hsa), KRT17 (Hsa), Krt16 (Mmu)
- krt97 (keratin 97): implicated via orthology, IEA based on KRT16 (Hsa), KRT17 (Hsa), Krt16 (Mmu)
- krt92 (keratin 92): implicated via orthology, IEA based on KRT16 (Hsa), KRT17 (Hsa), Krt16 (Mmu)
- krt17 (keratin 17): implicated via orthology, IEA based on KRT16 (Hsa), KRT17 (Hsa), Krt16 (Mmu)
- krt96 (keratin 96): implicated via orthology, IEA based on KRT16 (Hsa), KRT17 (Hsa), Krt16 (Mmu)
- krt8 (keratin 8): implicated via orthology, IEA based on KRT6A (Hsa), KRT6B (Hsa)
- krt15 (keratin 15): implicated via orthology, IEA based on Krt16 (Mmu)
- cyt1 (type I cytokeratin, enveloping layer): implicated via orthology, IEA based on KRT16 (Hsa), KRT17 (Hsa), Krt16 (Mmu)
